IQCE
Homo sapiens, miEAA, NPInter mature

microRNAs (6):
- hsa-miR-136-3p
- hsa-miR-155-3p
- hsa-miR-221-3p
- hsa-miR-4265
- hsa-miR-4296
- hsa-miR-4322
